regulation of natural killer cell proliferation
Homo sapiens, Gene Ontology annotations

Any process that modulates the frequency, rate or extent of natural killer cell proliferation.

Identifier: GO:0032817
Synonyms: regulation of NK cell proliferation
Parent terms: is a regulation of natural killer cell activation; is a regulation of lymphocyte proliferation
Regulates: regulates natural killer cell proliferation
Child terms with annotated genes: positive regulation of natural killer cell proliferation (10)
Aspect: biological process
Evidence codes: IDA direct assay

Genes annotated directly (2):
- LEP (leptin): involved in, IDA PMID:12504075
- PTPN22 (protein tyrosine phosphatase non-receptor type 22): involved in, IDA PMID:20522204

Further genes annotated to more specific terms (10):
- FCGR3A (Fc gamma receptor IIIa)
- FLT3LG (fms related receptor tyrosine kinase 3 ligand)
- HLA-E (major histocompatibility complex, class I, E)
- IL12A (interleukin 12A)
- IL12B (interleukin 12B)
- IL12RB1 (interleukin 12 receptor subunit beta 1)
- IL12RB2 (interleukin 12 receptor subunit beta 2)
- IL18 (interleukin 18)
- IL23A (interleukin 23 subunit alpha)
- IL23R (interleukin 23 receptor)
